Disease: Lethal pontocerebellar hypoplasia-hypotonia-respiratory insufficiency syndrome due to a point mutation
Species: Homo sapiens
Database: Orphanet rare diseases and associated genes
Identifier: ORPHA:615983
Parent terms: is a Lethal pontocerebellar hypoplasia-hypotonia-respiratory insufficiency syndrome

Associated genes (1):
- ATAD3A (ATPase family AAA domain containing 3A): disease-causing germline mutation(s), PMID:28549128
